Curated Gene Ontology annotations of one organism
Evidence codes: ISS sequence or structural similarity

host cell cytoplasm (cellular component, GO:0030430)
- PA (Protein PA-X): located in, ISS

host cell nucleus (cellular component, GO:0042025)
- PA: located in, ISS

Organism: Influenza A virus (A/chicken/Victoria/1985(H7N7))
